Organism: Rattus norvegicus
Source: Rat Genome Database disease ontology annotations
Evidence codes: ISO sequence orthology

Genes annotated directly (3):
- Gjb3 (gap junction protein, beta 3): ISO from ClinVar
- Tcap (titin-cap): ISO from CTD; ISO from OMIM; ISO from ClinVar PMID:10655062
- Tnni3 (troponin I3, cardiac type): ISO from ClinVar PMID:10806205

Disease: hypertrophic cardiomyopathy 25
A familial hypertrophic cardiomyopathy that has material basis in heterozygous mutation in the TCAP gene on chromosome 17q12.
Identifier: DOID:0110328
Synonyms: cardiomyopathy familial hypertrophic 25; CMH25
Parent terms: is a familial hypertrophic cardiomyopathy; is a dilated cardiomyopathy
